Cell type: Intrinsic primary afferent neuron, Ileum
Species: Homo sapiens
Database: CellMarker 2.0
Papers: Combinatorial Transcriptional Profiling of Mouse and Human Enteric Neurons Identifies Shared and Disparate Subtypes In Situ. Gastroenterology 2020 (PMID 33010250)
Tissue: Ileum
Condition: normal

Marker genes (2):
- CALB2 (calbindin 2): experiment (PMID 33010250)
- SST (somatostatin): experiment (PMID 33010250)
